Organism: Homo sapiens
Source: Harmonizome dataset Pathway Commons Protein-Protein Interactions
Set type: interacting protein
Association: protein-protein associations from low-throughput or high-throughput protein-protein interaction data
Measurement: association by data aggregation

Genes (79):
AMBRA1, BTBD1, BTBD2, BTBD9, CKS1B, CLPB, COPS2, COPS3, COPS4, COPS5, COPS6, COPS7A, COPS7B, COPS8, COPS9, CUL1, CUL2, CUL3, CUL4A, CUL4B, CUL5, DCAF1, DCAF10, DCAF11, DCAF12,
DCAF15, DCAF16, DCAF4, DCAF6, DCAF8, DDA1, DDB1, DDB2, DTL, ELOC, ERCC8, FBXO11, FBXO17, FBXO22, FBXO44, FBXO7, FBXW9, FEM1B, GPS1, GTF2F2, IKZF1, IKZF3, KCTD3, KDM1A, KLHL13,
KLHL15, KLHL20, KLHL22, KLHL24, KLHL42, KLHL8, KLHL9, LRR1, LRRC14, MEIS2, NEDD8, NUDC, PAGE1, PHGDH, PRKAA1, PSMA2, PSMB4, RBX1, RCN1, SHKBP1, SKP2, SUV39H1, TAF1, TOR1AIP2, TRPC4AP,
UBC, UCHL3, WDTC1, ZYG11B

Gene set: CRBN
cereblon. This gene encodes a protein related to the Lon protease protein family. In rodents and other mammals this gene product is found in the cytoplasm localized with a calcium channel membrane protein, and is thought to play a role in brain development. Mutations in this gene are associated with autosomal recessive nonsyndromic mental retardation. Multiple transcript variants encoding different isoforms have been found for this gene. [provided by RefSeq, Mar 2010] (NCBI Entrez Gene Database, 51185)
Link: http://www.ncbi.nlm.nih.gov/gene/51185
